Gene list: RIOK1 and RIOK2 in EGFR- and PI3K-mediated tumorigenesis WP3873
Species: Drosophila melanogaster
Database: FlyEnrichr library WikiPathways 2018
Set type: genes taking part in a curated pathway

Genes (9):
Akt, Egfr, foxo, p53, Pi3K92E, Pten, RIOK1, RIOK2, RpL11
